# KRTAP4-6

Organism: Homo sapiens
Source: miEAA, miRTarBase mature

microRNAs (1):
hsa-miR-335-5p
